Organism: Mus musculus
Source: miEAA, miRTarBase mature

microRNAs (1):
- mmu-miR-362-5p

microRNA set: Pcdhb11
